Organism: Homo sapiens
Source: DSigDB
Evidence: PubChem bioassay activity

Targets (1):
- CYP1A2 (cytochrome P450 family 1 subfamily A member 2)

Compound: PIRFENIDONE
